Organism: Canis lupus familiaris
Source: Gene Ontology annotations
Aspect: biological process
Evidence codes: IEA electronic annotation

Genes annotated directly (1):
- INPP5K (inositol polyphosphate-5-phosphatase K): involved in, IEA

GO term: negative regulation of dephosphorylation
Any process the stops, prevents, or reduces the frequency, rate or extent of removal of phosphate groups from a molecule.
Identifier: GO:0035305
Synonyms: down regulation of dephosphorylation; down-regulation of dephosphorylation; downregulation of dephosphorylation
Parent terms: is a regulation of dephosphorylation; is a negative regulation of phosphate metabolic process
Regulates: negatively regulates dephosphorylation
